Regulator: mmu-miR-345-3p
Species: Mus musculus
Database: RegNetwork

Targets (250):
Ezh1, Qsox2, Cldn25, Eif2b2, Gja5, Sema6a, Krt79, Tmem260, Tmprss11b, Rnf115, Tshr, Fchsd1, Hpgd, Elapor1, Tanc2, Pde4b, Reps1, Il10, Dcun1d3, Madd, Pja2, Bcl2l1, Pcnx1, Fbn1, Med1,
Marchf5, Tob2, Spmip8, Tjp2, Zfp280d, Magi3, Cox7a2, Elavl4, Zbtb34, Tmem62, Tmod1, Oga, Saa2, Nefl, Grxcr2, Pex5, Ccdc178, Rab13, Spin1, Rad21, Whrn, Cadm1, Fbxo42, Kansl1, Plekhg3,
Cutc, Spp1, Stk4, Cdk8, Itgav, Rab43, Tsr1, Hoxc4, Acsl4, Wnk1, Prkcb, Ndel1, Lpgat1, Phox2b, Calcr, Dr1, Lysmd2, Dock9, Jtb, Zfp36, Spdya, Gnas, Sp8, Thsd7a, Adrb2,
Stag1, Pold4, Bend6, Tnfaip8l3, Krabd3, Sh2d1a, Pdzd11, Akap11, Ptp4a2, Pcsk6, Shoc2, Fosl2, Aktip, Slc13a1, Nudt12os, Phldb1, Slc39a9, Amer2, Lrrc41, Prodh, Intu, Slco3a1, Cnksr2, Bcl11b, Dennd4a,
Tmie, Sugp2, Bloc1s4, Pml, Klhl12, Grm3, Rab5b, Plch1, Ptbp2, Vsig8, Slitrk1, Rab1, Cdc42bpb, Esrrg, Crem, Klc2, Matcap1, Letm2, Mex3b, Ptar1, Igfbp5, Kirrel2, Susd1, Zfp277, Dpp10,
Zfp619, Dusp22, Gpr39, Slc26a6, Trim71, Thap11, Rfx4, Cadm3, Arpp21, Qrich1, Rwdd4a, Arl5a, Ktn1, Tbrg4, B3galt5, Kcnh2, Chl1, Mynn, Pex19, Zdhhc17, Pkd2l1, Atp2b1, Pdpk1, Odc1, Serpine2,
Azin1, Optc, Bloc1s2, Hspd1, Uimc1, Pla2g4a, Zw10, F13b, Ppp2r3a, Arl4c, Prr13, Clasp2, AI597468, Plekha5, Hnrnpa3, Huwe1, AA986860, Mansc1, Nmt2, Gm10824, Pip4p1, Klhl1, Epc2, Gm13749, Top1,
Tnfrsf12a, Nxpe4, Kif5a, Cyp2j13, Ubqln2, Galt, Defb36, Dpys, Tbc1d9b, Dazap2, Myo10, Osbpl9, Hyou1, Scrg1, Fxr2, Vamp2, Lrp8, Ina, Kitl, Edem3, Vcp, Shcbp1l, Cyria, Iigp1, Creb5,
Ahcyl2, Lrrc63, Prr15, Rbfox2, Irak2, Srgap3, Mid2, Fam78b, Lrp4, Ubfd1, Antxr1, Exd2, Mfap3l, Slc11a2, Sv2b, Krt36, Kcnd2, Tecta, Clcf1, Cystm1, Fam149b, Pcp4, Dele1, Tmem38b, Usp12,
Tceanc2, Zc3h15, Lca5, Kmt2a, Zfp655, 2010003K11Rik, Btf3l4, Cbx5, Ttc14, Pik3r3, Ankrd46, Eloc, Efnb2, Rragc, Tiam1, Fkbp1b, Spcs2, Fmr1, Rnf38, Zfp866, Ptpn9, Mcrip2, Egr2, Atad2, Rarb
